# PSMG4

Organism: Homo sapiens
Source: Enrichr library BioPlex 2017
Set type: proteins that physically interact with the named protein or belong to its complex
Resource: http://bioplex.hms.harvard.edu/

Genes (16):
AMACR, CA10, CCDC69, DCDC2B, DQX1, FOXD4, IL17RE, MRPS34, PPM1E, PSMA1, PSMB3, PSMB9, PSMG2, SIRT6, TRIM41, ZMAT5
